Cells - Cultured Fibroblasts Female 40-49
Homo sapiens, Enrichr library GTEx Tissues V8 2023

Set type: genes expressed above or below average in a tissue or tissue sample
Resource: https://gtexportal.org/home/

Up-regulated or higher (100):
PTX3, SNAPC1, ARSJ, TWIST2, PLOD2, ZNF281, EMC1, CLEC11A, PCDH18, WNT5A, IGF2BP2, MME, NECTIN3, TNFRSF10D, SEC22B, SNAI2, COA7, LOXL2, FRMD6, LOX, CITED2, RUNX2, CXCL5, PCDHGA11, EDA2R,
FAP, TRAM2, ADAMTS6, ULBP3, DKK1, FN1, TPBG, PAPPA, COL1A2, MSANTD3, IGF2BP3, HS3ST3A1, FKBP10, PLOD3, KCNK2, COL5A2, GPR176, HOXC8, PCOLCE, LRP12, PCDHGB4, DCBLD2, ULBP1, CCBE1, TRAM1,
RCN3, XPOT, TWIST1, BRIX1, VASN, GNPNAT1, DSEL, C6orf120, ASCC3, CHAMP1, FBN2, GPX8, ABL2, TRNP1, VGLL3, EIF2AK4, STEAP1B, CD109, SMG8, TRPA1, PRR16, CUL4B, PRKDC, RCN1, PRIM2,
STEAP1, CALU, ADAM9, TNPO1, FKBP14, HS3ST3B1, NT5E, TRIAP1, DUSP10, SLC35B2, ALDH1L2, COL12A1, CHML, COL6A3, IKBIP, KDELR3, FBN1, ADAM12, SRGAP1, HMGA2, RECK, MMP14, CKAP4, MMP1, PCDHGA12
